Organism: Mus musculus
Source: miEAA, miRPathDB GO Molecular function mature

microRNAs (19):
- mmu-miR-152-3p
- mmu-miR-148b-3p
- mmu-miR-148a-3p
- mmu-miR-486a-5p
- mmu-miR-3058-5p
- mmu-miR-3074-1-3p
- mmu-miR-1960
- mmu-miR-486b-5p
- mmu-miR-409-3p
- mmu-miR-673-3p
- mmu-miR-331-3p
- mmu-miR-181d-5p
- mmu-miR-378a-3p
- mmu-miR-328-3p
- mmu-miR-181c-5p
- mmu-miR-1968-5p
- mmu-miR-335-5p
- mmu-miR-291b-5p
- mmu-miR-291a-5p

microRNA set: beta-2-microglobulin binding
